# ochronosis

Organism: Homo sapiens
Source: Harmonizome dataset DISEASES Text-mining Gene-Disease Association Evidence Scores
Set type: disease
Association: gene-disease associations from automated text-mining of biomedical literature
Measurement: association by text-mining

Genes (10):
HGD HPD TYR SI WIPF2 MRAP AMD1 DAXX LCAT SAA1
